microRNA set: ZNF678
Species: Homo sapiens
Database: miEAA, NPInter precursor

microRNAs (3):
hsa-mir-194-2, hsa-mir-411, hsa-mir-30c-1
